Organism: Homo sapiens
Source: ChEA3 tissue library, other lower GI
Content: genes co-expressed with the factor in samples of this tissue

Co-expressed genes (300):
DPP10, PRKAR2B, DCHS2, EPHA4, GPR52, TAFA1, KIT, SPRY4, KCTD12, BCHE, ANXA3, ANO1, CACNG4, MYH13, NKX3-2, GLP2R, PALD1, LY6H, AMPD3, ADGRA1, GPR20, CTSLP8, NTRK2, LGI2, HAND1,
ADD2, OR2L13, AGFG2, COL22A1, NPY, CTSL3P, THSD7B, RSPO4, PCDHB8, PLVAP, PDE4DIPP1, MYLKP1, PRKCQ, HLF, RAB6B, BCL2, ATP2A3, ANKS1A, RP11-513O17.1, ADGRB3, ABCC4, NPR3, SRIP2, PKIA, DKK2,
RPL36P19, RIT2, PDE4C, MBOAT2, CNTN1, CLU, IGHV3-33-2, ANKRD30BP1, OSR1, GABRA4, PDE1A, HOXC10, DOK6, STK17A, DOCK3, CD300A, CTXN3, MSI2, RP11-642E20.3, RCAN2, IGLV3-16, SLC23A2, METTL24, KCNT2, CH17-262O2.1,
LRCH1, ADRA2B, AC006022.4, EDN3, PROM1, GPRASP2, GRPR, ROBO1, CTSL, ISCA1P3, RP11-747H12.3, GAGE12F, GAGE12G, GPRASP1, PABPC1L2B, CPE, TRAV8-5, MAGEE2, EPHA3, FAM135B, PCDH10, GFY, USP40, GPC3, KCNJ12,
CCZ1B, ANKRD50, HOXC12, GHR, KCNA6, GABRB1, MPDZ, LRP6, MAGEA4, CCZ1, AFAP1L2, PDE3B, PHKA1, PDE2A, ZNF521, CNTNAP2, CDK14, HPCAL4, NEXMIF, IGF2, PRKG1, AC012512.1, NPBWR1, MANBA, INPP5F,
PDE5A, TSPYL4, AHCYL2, ROBO2, IGHV3-29, TRAV18, STIM2, ST6GALNAC3, NAP1L2, SALL4P2, OR7A1P, PTPRD, TUSC3, FGL2, KRTAP4-1, PEG3, COLEC10, CRHR2, CLASP2, AC152010.1, ATP10D, PBX3, APLP2, ATF7IP, RAD21,
BMP2K, AC013264.1, STK32B, TRPC3, CYP39A1, TCF4, IGKV2D-23, RTTN, CA2, MYO1B, CCDC88A, CAND1, AC004987.9, TOX, GAB1, ZNF711, PHB1P16, CDH11, GFRA1, DLC1, OR7A15P, CALY, UGT2A3P7, TSPYL5, SESN3,
MSH6, SPOPL, HACD3, SPRED1, RBM12, MATR3, JAM3, NFASC, BRIP1, ZSWIM5, HIPK2, PLXDC2, KLHL23, RP11-178H8.3, LCE1C, PDLIM1P2, SYTL2, PHACTR2, INMT, NNT, MAP2, APP, PIK3CG, HLTF, STARD13,
NOVA1, XRCC5, ATRNL1, FMNL2, LYRM2, DOCK9, CYCSP49, SEMA3D, CARD11, TET1, ASCL1, CKAP5, PNMA8A, DHX9, IBA57, RGS4, LRRN3, KNTC1, TTC3, ZNF594, NUP205, RARB, GSX1, SFRP1, CACHD1,
EIF4G2, RAPGEF2, RAD51AP2, NUDT4, NAB1, CARD17P, KIDINS220, FAT3, CNTN4, MIB1, AC005307.3, MAGEA6, UBE2QL1, VEZF1, PGAP1, CDK6, PCDH18, KCNK3, ZNF45, CBX5, CXCL12, RP11-1252D15.1, HNRNPA1P29, INTS6L, ARID2,
RNF38, IGHVIII-44, KLF12, POLA1, RCBTB2, FAM90A5, SKAP2, SMAD5, RP11-648L3.1, EIF4B, CEP170, ZFR, TPR, COPG2, MAPK10, ARHGAP28, NUDT4B, NUDT4P2, TOPBP1, CPED1, DZIP3, ZNF638, AC019185.2, GPAM, RASSF2,
PYGO1, LRP1B, TXLNB, NUP133, BARX1, RHOBTB1, TOP2B, CASD1, LSAMP, YWHAQ, RYK, N4BP2, RIF1, ZIK1, FRAS1, HMGA2, PLAG1, SORCS3, ATE1, POLR1B, ZNF644, GNB4, TMPRSS11E, GPR22, NINL

Transcription factor: ETV1 (ETS variant transcription factor 1)
